Transcription factor: Thap4 (THAP domain containing 4)
Species: Mus musculus
Database: TFLink, small- and large-scale evidence

Targets (7):
Irgq Zfp672 Sh3bp5l Daxx Knstrn Cenpo Ptrhd1
